Brugada syndrome 2
Homo sapiens, Rat Genome Database disease ontology annotations

A Brugada syndrome that has material basis in heterozygous mutation in the GPD1L gene on chromosome 3p22.

Identifier: DOID:0110219
Synonyms: BRGDA2; GPD1L-RELATED CONDITION
Parent terms: is a Brugada syndrome
Evidence codes: EXP inferred from experiment; IAGP association of genotype and phenotype

Genes annotated directly (1):
- GPD1L (glycerol-3-phosphate dehydrogenase 1 like): EXP from CTD; IAGP from OMIM; IAGP from ClinVar PMID:11839626; 6 more
